Curated Gene Ontology annotations of one organism
Evidence codes: EXP inferred from experiment

extracellular region (cellular component, GO:0005576)
- C0HKK8 (Caerulein precursor fragment BM1): located in, EXP PMID:25849343
- C0HKK7 (Caerulein): located in, EXP PMID:25849343
- C0HKL9 (Peptide PGLa-BM3): located in, EXP PMID:25849343
- C0HKK9 (Caerulein precursor fragment BM2): located in, EXP PMID:25849343
- C0HKL5 (Magainin-BM1): located in, EXP PMID:25849343
- C0HKL4 (Caerulein precursor fragment-related peptide BM5): located in, EXP PMID:25849343
- C0HKL3 (Caerulein precursor fragment-related peptide BM4): located in, EXP PMID:25849343
- C0HKL7 (Peptide PGLa-BM1): located in, EXP PMID:25849343
- C0HKL1 (Caerulein precursor fragment-related peptide BM3): located in, EXP PMID:25849343
- C0HKM1 (Xenoposin precursor fragment BM2): located in, EXP PMID:25849343
- C0HKL6 (Magainin-BM2): located in, EXP PMID:25849343
- C0HKL2 (Caerulein precursor fragment-related peptide BM2): located in, EXP PMID:25849343
- C0HKL8 (Peptide PGLa-BM2): located in, EXP PMID:25849343
- C0HKM0 (Xenoposin precursor fragment BM1): located in, EXP PMID:25849343
- C0HKM2 (Xenoposin precursor fragment BM3): located in, EXP PMID:25849343

Organism: Xenopus boumbaensis
